Synaptic term: regulation of neurotransmitter receptor localization to postsynaptic specialization membrane
Species: Homo sapiens
Database: SynGO expert annotations, shown on human orthologs
Identifier: GO:0098696
Parent terms: under neurotransmitter receptor localization to postsynaptic specialization membrane

Genes annotated directly (32):
- ADAM10 (ADAM metallopeptidase domain 10): (Intact tissue, Cultured neurons, Antagonist / agonist, Confocal, Whole-cell patch clamp) PMID 21123580
- CACNA2D2 (calcium voltage-gated channel auxiliary subunit alpha2delta 2): (Cultured neurons, Over-expression, Super resolution) PMID 30683685
- CAMK2A (calcium/calmodulin dependent protein kinase II alpha): (Intact tissue, Over-expression, Whole-cell patch clamp) PMID 12202034
- CYLD (CYLD lysine 63 deubiquitinase): (Cultured neurons, RNAi / shRNA, Confocal, Whole-cell patch clamp) PMID 28973854
- DAG1 (dystroglycan 1): (Intact tissue, Genetic transformation, Confocal) PMID 27707967
- EPB41L3 (erythrocyte membrane protein band 4.1 like 3): (Cultured neurons, RNAi / shRNA, Over-expression, Confocal) PMID 19796685
- EXOC4 (exocyst complex component 4): (Cultured neurons, Over-expression, Confocal) PMID 12738960
- GABARAP (GABA type A receptor-associated protein): (Intact tissue, Non-neuronal tissue, Over-expression, Antagonist / agonist, Protein-protein interaction, Whole-cell patch clamp) PMID 33436612
- GHSR (growth hormone secretagogue receptor): (Intact tissue, Cultured neurons, Antagonist / agonist, Confocal, Whole-cell patch clamp, Western blot) PMID 24367106
- GPC4 (glypican 4): (Cultured neurons, Genetic transformation, RNAi / shRNA, Over-expression, Confocal, Whole-cell patch clamp) PMID 22722203
- GPC6 (glypican 6): (Cultured neurons, RNAi / shRNA, Over-expression, Confocal, Whole-cell patch clamp) PMID 22722203
- GSK3B (glycogen synthase kinase 3 beta): (Intact tissue, Cultured neurons, RNAi / shRNA, Over-expression, Confocal, Whole-cell patch clamp) PMID 23864697
- HRAS (HRas proto-oncogene, GTPase): (Intact tissue, Over-expression, Whole-cell patch clamp) PMID 12202034
- IQSEC2 (IQ motif and Sec7 domain ArfGEF 2): (Cultured neurons, RNAi / shRNA, Over-expression, Confocal, Whole-cell patch clamp) PMID 27009485
- KALRN (kalirin RhoGEF kinase): (Cultured neurons, RNAi / shRNA, Over-expression, Confocal, Whole-cell patch clamp) PMID 18031682
- KIF2C (kinesin family member 2C): (Cultured neurons, Intact tissue, Genetic transformation, RNAi / shRNA, Confocal, Whole-cell patch clamp, Electron Microscopy) PMID 35138249
- MAGI2 (membrane associated guanylate kinase, WW and PDZ domain containing 2): (Cultured neurons, RNAi / shRNA, Over-expression, Antibody, Confocal) PMID 22593065
- MAP2K1 (mitogen-activated protein kinase kinase 1): (Intact tissue, Antagonist / agonist, Whole-cell patch clamp) PMID 12202034
- NBEA (neurobeachin): (Cultured neurons, Non-neuronal tissue, Over-expression, Antibody, Confocal) PMID 29847800
- NETO2 (neuropilin and tolloid like 2): (Intact tissue, Over-expression, Whole-cell patch clamp) PMID 28717010
- OGT (O-linked N-acetylglucosamine (GlcNAc) transferase): (Cultured neurons, Genetic transformation, Over-expression, Antibody, Confocal, Western blot) PMID 28143929
- OLFM1 (olfactomedin 1): (Cultured neurons, Antibody, Antagonist / agonist, Confocal) PMID 30067977
- PAK1 (p21 (RAC1) activated kinase 1): (Intact tissue, Genetic transformation, Wide-field fluorescence, Electrophysiology) PMID 15295021; (Intact tissue, Genetic transformation, Wide-field fluorescence) PMID 15295021
- PAK2 (p21 (RAC1) activated kinase 2): (Intact tissue, Genetic transformation, Wide-field fluorescence, Electrophysiology) PMID 15295021; (Intact tissue, Genetic transformation, Wide-field fluorescence) PMID 15295021
- PAK3 (p21 (RAC1) activated kinase 3): (Intact tissue, Genetic transformation, Wide-field fluorescence, Electrophysiology) PMID 15295021; (Intact tissue, Genetic transformation, Wide-field fluorescence) PMID 15295021
- PRKCZ (protein kinase C zeta): (Intact tissue, Over-expression, Whole-cell patch clamp, Field recordings) PMID 18667614
- RAP1A (RAP1A, member of RAS oncogene family): (Intact tissue, Over-expression, Whole-cell patch clamp) PMID 12202034
- RAPGEF4 (Rap guanine nucleotide exchange factor 4): (Cultured neurons, RNAi / shRNA, Confocal, Whole-cell patch clamp, IP + WB/MSMS) PMID 19734897
- TMEM108 (transmembrane protein 108): (Intact tissue, Genetic transformation, Over-expression, Whole-cell patch clamp, Confocal) PMID 28096412
- TNIK (TRAF2 and NCK interacting kinase): (Intact tissue, Genetic transformation, Antibody, Whole-cell patch clamp, IP + WB/MSMS) PMID 23035106
- TRAF6 (TNF receptor associated factor 6): (Cultured neurons, RNAi / shRNA, Confocal, Western blot) PMID 28973854
- VPS26B (VPS26 retromer complex component B): (Cultured neurons, Intact tissue, Genetic transformation, Confocal, Electrophysiology) PMID 34965419
